Cryptophthalmos
Homo sapiens, Enrichr library Rare Diseases GeneRIF ARCHS4 Predictions

Set type: genes associated with a disease
Resource: https://www.ncbi.nlm.nih.gov/gene/about-generif

Genes (200):
A2M, ACSL3, ACSS3, ADAMTS12, ADAMTS19, ADAMTS7, ADGRA3, ADGRG6, ADGRL2, AFDN, AHSG, AJUBA, ANOS1, APOB, APP, ARHGAP5, ARL5B, ARMCX2, ATRN, BPIFB2, CACHD1, CALU, CBX1, CBX2, CD24,
CDC42BPB, CDH2, CECR2, CEMIP2, CGNL1, CKAP4, CLDN6, CLIC4, COL18A1, COL27A1, COL4A5, COL4A6, CTBP2, CTNNA1, CTNNB1, CTNND1, DAG1, DBN1, DNMT3B, DOCK1, DSG2, DYNC1LI2, EHBP1, EIF2AK4, EML4,
ENAH, ETV4, EXTL3, FAT3, FBN3, FERMT2, FGFBP3, FGFR1, FGFR2, FGFR4, FKBP10, FMNL2, FN1, FRAS1, FSTL1, FXR1, FZD7, GLDC, GLI2, GPC3, GPC4, GPC6, GPR176, GPT2, GPX8,
GTF2I, GULP1, HDLBP, HIP1, HMGA2, HS2ST1, IGDCC3, IGF2, IGF2BP1, IGF2BP2, IGF2BP3, IGFBP1, IPO5, IPO7, IRS1, ITIH2, KDM1A, KIRREL1, LAMB1, LAMC1, LAPTM4B, LGR4, LIFR, LIN28A, LIN28B,
LRP6, LRRN1, MAPK6, MATN3, MDK, MEST, MIB1, MLEC, MPDZ, MTA3, MYH10, NAV2, NCKAP1, NECTIN3, NEO1, NES, NID1, NINL, NKD1, NLGN4X, NLN, NOMO1, NT5DC2, NUCKS1, NXN,
OBSL1, PANK3, PAWR, PDIA6, PEG3, PHC1, PIK3C2A, PLCG1, PLEKHA8, PLOD2, PODXL, POU5F1, PRKCI, PRTG, PTK7, PTPN13, PTPRG, PTPRK, PTPRS, PXDN, QPRT, QSER1, RAI14, RBPMS, RCOR2,
RELN, ROBO1, RRAS2, RYK, SALL1, SALL2, SEC23A, SEMA4G, SEMA6A, SEPHS1, SEPTIN10, SEPTIN2, SERPINH1, SFRP1, SH3BP4, SH3PXD2B, SLC16A1, SLC38A2, SLC39A14, SLC7A3, SMARCA1, SMARCC1, SMO, SOX9, SPTBN1,
TCF7L1, TEAD1, TEAD2, TENM3, TET1, TJP1, TMEM181, TNPO1, TNRC6A, TRIM24, TRIM71, UBFD1, UGGT1, VANGL2, VCL, VRTN, WWC2, XPO1, XRCC5, YAP1, YES1, ZMYM3, ZNF423, ZNF462, ZNF532
